Disease: conduct disorder
Species: Homo sapiens
Database: Alliance of Genome Resources disease annotations
Description: A specific developmental disorder marked by a pattern of repetitive behavior wherein the rights of others or social norms are violated.
Identifier: DOID:12995
Synonyms: behavior disorder; conduct disorders
Parent terms: is a Attention Deficit and Disruptive Behavior Disorders
Evidence codes: IAGP association of genotype and phenotype; IGI genetic interaction

Associated genes (4):
- HTR1B (5-hydroxytryptamine receptor 1B): implicated, IAGP PMID:14714219
- AR (androgen receptor): implicated, IAGP PMID:10380986
- ACP1 (acid phosphatase 1): implicated, IAGP PMID:12231445
- DRD4 (dopamine receptor D4): implicated, IGI PMID:17587443
